Gene set: carotid atherosclerosis
Species: Homo sapiens
Database: Harmonizome dataset GAD Gene-Disease Associations
Description: disease cluster belonging to disease group cardiovascular (Genetic Association Database)
Set type: disease
Association: gene-disease associations curated from genetic association studies
Measurement: genetic association by data aggregation from genome-wide association and other genetic association studies

Genes (21):
- ACE (angiotensin I converting enzyme)
- PON1 (paraoxonase 1)
- MTHFR (methylenetetrahydrofolate reductase)
- APOB (apolipoprotein B)
- APOC3 (apolipoprotein C3)
- MMP3 (matrix metallopeptidase 3)
- APOE (apolipoprotein E)
- NOS3 (nitric oxide synthase 3)
- APOA4 (apolipoprotein A4)
- MMP9 (matrix metallopeptidase 9)
- CD14 (CD14 molecule)
- UCP2 (uncoupling protein 2)
- SOD2 (superoxide dismutase 2)
- PLA2G7 (phospholipase A2 group VII)
- IL6 (interleukin 6)
- PTGDS (prostaglandin D2 synthase)
- FABP2 (fatty acid binding protein 2)
- FUT3 (fucosyltransferase 3 (Lewis blood group))
- CETP (cholesteryl ester transfer protein)
- PPARG (peroxisome proliferator activated receptor gamma)
- APOA1 (apolipoprotein A1)
